Relations of Homo sapiens LRRC27 in curated interaction databases, through Pathway Commons

LRRC27 interacts with BBS7 (IntAct/BioGRID) [PMID 28514442, 33961781]; DDX39A (BioGRID) [PMID 32393512]; DHX32 (BioGRID) [PMID 33961781]; H2AC4 (IntAct/BioGRID) [PMID 30021884]; H2AC8 (IntAct/BioGRID) [PMID 30021884]; HMOX1 (IntAct/BioGRID) [PMID 28514442, 33961781]; HNRNPL (BioGRID) [PMID 28611215]; IFT52 (IntAct/BioGRID) [PMID 28514442, 33961781]; INTS14 (BioGRID) [PMID 33961781]; KNTC1 (BioGRID) [PMID 33961781]; LRRC40 (IntAct/BioGRID) [PMID 28514442, 33961781]; MAP1S (BioGRID) [PMID 33961781]; MCM8 (IntAct/BioGRID) [PMID 28514442, 33961781]; MEOX2 (BioGRID) [PMID 32296183]; MTR (BioGRID) [PMID 33961781]; NME7 (BioGRID) [PMID 33961781]; PJA1 (IntAct/BioGRID) [PMID 28514442, 33961781]; POLA2 (IntAct/BioGRID) [PMID 28514442, 33961781]; PRKD2 (BioGRID) [PMID 30652415]; RIGI (BioGRID) [PMID 32513696]; SCRIB (IntAct/BioGRID) [PMID 28514442, 33961781]; SPECC1L (BioGRID) [PMID 33961781]; SUGT1 (IntAct) [PMID 25036637]; USP4 (BioGRID) [PMID 33961781]; WDR19 (IntAct/BioGRID) [PMID 28514442].
LRRC27 interacts with ZNG1A (BioGRID) [PMID 33961781].